DisGeNET Gene-Disease Associations
Organism: Homo sapiens
Source: Harmonizome
Gene-disease associations sourced from curated repositories, GWAS catalogues, animal models and the scientific literature

## Interrupted Inferior Vena Cava With Azygous Continuation
Genes: MMP21, ZEB2

## Growth Restriction, Severe, With Distinctive Facies
Genes: IGF2, INS-IGF2

## Obsolete Peripheral Retinopathy
Genes: KIF11, PEX1, PRPH2, SCAPER, USH2A

## Idiopathic Infantile Hypercalcemia - Mild Form
Genes: CYP24A1

## Acute Leukemia Of Ambiguous Lineage
Genes: VHL

## Feline Fibrosarcoma
Genes: IL2

## Verrucous Keratosis
Genes: BRAF

## Uremic Encephalopathy
Genes: AGTR1, ANGPT2, TNF, VPS51

## Emotional Trauma
Genes: NR3C1

## Multiple Evanescent White Dot Syndrome
Genes: FANCF, NOC2L, PLXNA2, RPE, USP9X

## Infantile Digital Fibromatosis
Genes: KRT14

## Isolated Focal Cortical Dysplasia
Genes: TSC1

## Chromosome Xp11.23-P11.22 Duplication Syndrome
Genes: IQSEC2

## Recurrent Cystitis
Genes: PEPD, TLR1, TLR4, TLR5

## Lentiginosis Profusa
Genes: SASH1

## Carcinoma In Situ Of Bronchus
Genes: BRF2, GDNF

## Pilar Cyst
Genes: PLCD1

## Hospital Acquired Bacterial Pneumonia
Genes: HABP2

## Acute Coccidioidomycosis
Genes: IL13

## Erythrocyte Amp Deaminase Deficiency
Genes: AMPD3

## Grade 3 Teratoma
Genes: CD99

## Idiopathic Basal Ganglia Calcification 1
Genes: MIA2, EIF4G1, PDGFB, PDGFRB, SLC20A2

## Endometrioid Adenoma
Genes: PAEP

## Beta-Hydroxyisobutyryl Coa Deacylase Deficiency
Genes: ECHS1, HIBCH

## Leydig Cell Adenoma, Somatic, With Male-Limited Precocious Puberty
Genes: GTF2A1L, LHCGR, STON1-GTF2A1L

## Chronic Cryptosporidiosis
Genes: TAC1

## Okihiro Syndrome
Le résumé pour cette maladie est en cours de production. Cependant, vous pouvez accéder à d'autres données sur cette maladie à partir du menu « Informations complémentaires » situé à droite sur cette page. (Orphanet Rare Disease Ontology, Orphanet_93293)
Genes: CHN1, MAFB, SALL4

## Pleomorphic Adenoma Of Parotid Gland
Genes: BRCA1, CDKN2A, FHIT, HMGA2, IL6, STAT3

## Pyrophosphate Arthritis
Genes: TNFRSF11B

## Chronic Daily Headache
Genes: COMT

